GO term: ribosome assembly
Species: Candida parapsilosis CDC317
Database: Gene Ontology annotations
Description: The aggregation, arrangement and bonding together of the mature ribosome and of its subunits.
Identifier: GO:0042255
Parent terms: is a membraneless organelle assembly; part of ribosome biogenesis
Child terms with annotated genes: ribosomal large subunit assembly (1); ribosomal small subunit assembly (1); cytosolic ribosome assembly (1)
Aspect: biological process
Evidence codes: IEA electronic annotation

Genes annotated directly (1):
- NIP7 (ribosome biosynthesis protein): acts upstream of or within, IEA

Further genes annotated to more specific terms (3):
CPAR2_204310, MRT4, RPS28B
